Gene set: PC(20:2(11Z,14Z)/22:5(4Z,7Z,10Z,13Z,16Z))
Species: Homo sapiens
Database: Harmonizome dataset HMDB Metabolites of Enzymes
Link: http://www.hmdb.ca/metabolites/HMDB08352
Set type: metabolite
Association: protein-metabolite associations by manual literature curation
Measurement: association by literature curation

Genes (77):
PEBP4 PLA2G12A PLA2G4C ATP11C PLTP CHKA PLSCR2 PLA2G4F PLA2G12B ATP8B4 PLA2G4B LYPLA2 PLA2G10 PTDSS1 PCYT1B ATP11B PITPNB ARFGAP1 PCYT1A ATP8B2 PLA2G2A APOA5 PLSCR4 CHPT1 ATP8A2
PLA2G4D PLA2G4E LCAT ABCB4 PEBP1 PITPNM3 ATP8B1 CLC PLB1 ATP10B PLD4 SGMS2 ATP10A LPCAT3 PEMT PLA2G3 PLD6 CEPT1 PLA2G6 PLSCR3 PLD1 LRAT PITPNA PCTP PLA2G5
ATP8B3 ATP10D SGMS1 PLD2 PITPNM1 MOGAT2 PLD3 PITPNM2 LYPLA1 ATP11A PLA2G2C PLSCR5 PLA2G2D LPCAT2 ATP8A1 PLA2G4A PLSCR1 LPCAT1 SCGB1A1 PLA2G15 PLA2G1B PLA2G2E PLCD3 PLA2G2F ATP9A
BDH1 PNPLA6
